Organism: Saccharomyces cerevisiae S288C
Source: Gene Ontology annotations
Aspect: molecular function
Evidence codes: IBA biological aspect of ancestor; IDA direct assay; IEA electronic annotation; IGI genetic interaction; IMP mutant phenotype; NAS non-traceable author statement; TAS traceable author statement

Genes annotated directly (5):
- DXO1 (Dxo1p): enables, IGI with XRN1 (part of maturation of LSU-rRNA) PMID:35140172; IMP (part of maturation of LSU-rRNA) PMID:35140172
- RAT1: enables, IDA PMID:8417335; TAS; IEA; IBA
- RRP17 (rRNA-processing protein RRP17): enables, IDA (part of generation of mature 5'-end of LSU-rRNA from tricistronic rRNA transcript (SSU-rRNA, 5.8S rRNA, LSU-rRNA); occurs in nucleolus) PMID:20005841
- XRN1: enables, IMP PMID:1979303; IDA PMID:3545079; TAS; IBA; 1 more
- YSH1 (cleavage polyadenylation factor subunit YSH1): enables, IBA

Complexes and other annotated entities (2):
- LAS1 RNA processome complex: enables, NAS PMID:26638174
- RAT1-RAI1 RNA polymerase II termination complex: enables, IDA PMID:25722373

GO term: 5'-3' RNA exonuclease activity
Catalysis of the sequential cleavage of mononucleotides from a free 5' terminus of an RNA molecule.
Identifier: GO:0004534
Synonyms: 5'-3' exoribonuclease activity
Parent terms: is a 5'-3' exonuclease activity; is a RNA exonuclease activity, producing 5'-phosphomonoesters
